Organism: Homo sapiens
Source: Enrichr library Rummagene kinases
Set type: gene sets mined from supplementary tables of open-access papers
Resource: https://rummagene.com/

Genes (989):
AAGAB, AASDHPPT, ABHD14B, ABHD8, ACAA2, ACBD5, ACP6, ACSL3, ACSL4, ACSM3, ACTA2, ACTR6, ACVR1B, ADAM30, ADAM9, ADAMTS15, ADAMTS2, ADGRA2, ADGRL3, ADSS2, AFG3L2, AGAP1, AGL, AGPAT3, AGRN,
AGTPBP1, AK9, AKAP14, AKAP8L, ALDH9A1, ALLC, AMIGO1, ANAPC13, ANGEL1, ANGEL2, ANKIB1, ANKRD27, ANKRD28, ANKRD9, ANO3, ANXA10, ANXA11, AP1AR, AP4E1, AP5M1, APLF, APPBP2, APPL1, AR, ARHGAP10,
ARHGAP29, ARHGAP39, ARHGAP8, ARID1B, ARID4A, ARID5A, ARL6IP5, ARMC1, ARRDC4, ASB4, ASIC4, ATF7IP, ATG4C, ATG9A, ATP5IF1, ATP6V1G2, ATP6V1H, ATP8A1, ATXN7L2, B3GALT6, B3GAT2, B3GNT7, B4GALT1, B4GALT2, BACH1,
BARD1, BARHL2, BAZ2B, BBS7, BCAM, BIN1, BPHL, BRIP1, BTBD1, BTBD3, BTNL9, C1GALT1, C8orf44-SGK3, CACNA2D1, CALB1, CALD1, CALM2, CALU, CAMSAP2, CAND2, CAPN5, CAPN6, CAPSL, CASP8, CATSPERT,
CAVIN1, CCDC15, CCDC152, CCDC30, CCDC38, CCDC66, CCDC7, CCDC77, CCDC85C, CCNE1, CCP110, CD2AP, CD34, CD47, CDA, CDADC1, CDC42, CDC42BPA, CDC42EP2, CDH3, CDH5, CDHR1, CDIN1, CDK12, CDK14,
CDK18, CDK5RAP2, CDKL5, CEP126, CEP85L, CETN3, CFAP210, CFAP65, CFTR, CHCHD2, CHCHD2P9, CHD2, CHD7, CHMP2B, CHPT1, CHRDL1, CHST15, CHST5, CHST6, CILK1, CIRSR, CLEC14A, CLEC3B, CLN6, CLRN1,
CMTM3, CMTM4, CNGB1, CNOT4, CNR1, COL5A1, COL9A3, COQ10B, COX5B, COX6C, COX7A2, COX7A2P2, CPNE4, CPSF2, CREB5, CRYL1, CRYZ, CSDE1, CSRNP3, CST3, CTTN, CUX2, CYP19A1, CYP1B1, CYP3A43,
CYP3A5, CYP46A1, CYP4F3, DAAM1, DAPP1, DAZ1, DAZ2, DAZ3, DAZ4, DAZL, DBT, DCBLD1, DCLK2, DCP2, DCT, DCUN1D5, DDI2, DDIT4L, DDN, DDX3Y, DFFA, DFFB, DGKB, DIP2B, DIPK1A,
DIPK2B, DISP3, DMAC2L, DNAAF1, DNAJB2, DNAJC12, DNAJC5B, DNAJC8, DND1, DNHD1, DOCK9, DPP9, DSG3, DSTYK, DTNB, DUSP16, DZIP1, ECHDC3, EDA, EDC3, EDDM3A, EDDM3B, EDNRB, EEF1D, EEPD1,
EFHB, EFR3A, ELFN2, ELOVL2, EMC2, EMILIN3, ENDOD1, ENPP3, ENPP4, EPB41L2, EPB41L4A, EPCAM, EPG5, EPHA6, EPS15, ERICH1, ETFRF1, EXOC2, EXTL3, F2R, F2RL2, F3, FAM107B, FAM171B, FAM174B,
FAM20B, FAM216B, FAM219A, FAM228B, FARSB, FAT3, FAXDC2, FBXL3, FBXL5, FBXL7, FERMT2, FGD4, FGF2, FGFR1, FHAD1, FHIT, FIG4, FKBP14, FKRP, FLYWCH1, FMO5, FN1, FNIP2, FOXN2, FOXO4,
FOXP1, FRA10AC1, FRAT2, FREM3, FRG1, FRK, FRMPD4, FSIP2, FTCD, FUT9, FYB2, FZD1, FZD9, GAB2, GAB4, GAK, GALNT15, GATA3, GATAD1, GATC, GBP1, GBP2, GBP3, GCHFR, GDE1,
GEN1, GFM2, GGNBP2, GGTA1, GIMAP4, GIMAP7, GNAI1, GNG2, GOLGA7B, GOLIM4, GOLM2, GP5, GPATCH2L, GPD1, GPER1, GPM6A, GPR155, GPR158, GPR17, GPR26, GPR39, GPR6, GPR83, GPR88, GPX8,
GRIA2, GRID1, GRIN2A, GRM5, GSTM3, GSTO2, GTF3C6, GUCD1, H1-3, H2AC4, H2AC8, H2BC5, HABP4, HACD2, HAPSTR1, HBZ, HDDC2, HECTD1, HECW2, HELB, HIF1AN, HILPDA, HIP1, HOXD10, HSD17B3,
HSD17B4, HSD17B6, HSD3B1, HSD3B2, HSDL2, HSPA12B, HSPD1, HTR2A, HTRA1, HYCC1, HYKK, IFNA1, IFNA10, IFNA13, IFNA14, IFNA16, IFNA17, IFNA2, IFNA21, IFNA4, IFNA5, IFNA6, IFNA7, IFNA8, IFT74,
IGF2BP2, IL17RC, IL1RAPL1, INIP, INPP5B, IP6K3, IRAG1, IRF4, IRF6, ITGA9, ITGAV, ITIH4, ITSN2, JPH2, KALRN, KANK1, KANSL3, KCND2, KCNE4, KCNH4, KCNH8, KCNJ15, KCNJ2, KCNJ5, KCTD2,
KIAA1328, KIAA1755, KIDINS220, KIF13A, KIF13B, KIF1C, KIF27, KIF3B, KIZ, KLF13, KLHL32, KMT2E, KNOP1, KPNA3, KRT40, KSR2, LACC1, LAMA1, LAMA3, LANCL3, LBP, LDB3, LDHAL6A, LDHAL6B, LEPROT,
LGALS2, LINGO2, LIX1, LMNTD1, LMO2, LMOD1, LNPK, LPGAT1, LRFN4, LRP2, LRP3, LRRC10B, LRRC23, LRRC37A, LRRC37A2, LRRC37A3, LRRC37B, LRRC3B, LRRC4C, LRRC8D, LRRIQ1, LRRTM2, LSAMP, LYPD8, LYPLAL1,
LYZL6, MACO1, MAP10, MAP2K5, MAP3K5, MAP6D1, MARCHF8, MBOAT1, MBOAT2, MCTP2, MEA1, MEAK7, MFAP1, MGAT4C, MICU1, MICU3, MID1IP1, MIDEAS, MINDY1, MIS12, MKNK2, MKRN3, MME, MMRN1, MNDA,
MOB1B, MRPL51, MSANTD4, MSL1, MTMR6, MTRFR, MTURN, MTX2, MUC1, MUC4, MUC5B, MVB12B, MYBPC1, MYH11, MYL1, MYL9, MYO16, MYO1D, MYO9A, MYO9B, N4BP1, N4BP2, NAAA, NADK2, NAPB,
NAPEPLD, NAV1, NCEH1, NCKAP5, NDUFA12, NDUFA5, NDUFB3, NDUFS1, NEDD4, NEK1, NEK5, NET1, NEUROD1, NEUROD2, NFIB, NHERF2, NIM1K, NKAIN2, NLN, NLRP1, NLRX1, NMRK1, NPPC, NQO1, NR1D1,
NR1D2, NR2F2, NRP1, NRP2, NRXN1, NSA2, NSD2, NT5E, NTM, NTN1, NUB1, NUCKS1, NUDCD3, NUDT16, NUMBL, NUP210L, NUP214, OAT, ODAD2, OMG, OOSP2, OPA1, OPRK1, OR1E1, OR1E3,
OR2H1, OR2J1, OR2J2, OR2J3, OR4F15, OR9A2, OR9A4, OSBPL1A, OSBPL5, OTULIN, P2RX7, PAIP2B, PAK3, PAK5, PALMD, PARP11, PARP14, PARP16, PARP4, PAX7, PAX8, PCDH20, PCDH7, PCDH9, PCDHB3,
PCGF3, PCNX2, PCP4L1, PCSK9, PDE11A, PDE6B, PDE6H, PDGFRA, PDP2, PDXDC1, PDXDC2P, PDZRN3, PEBP1, PELI2, PEX5L, PFN4, PHACTR3, PHF14, PHF2, PHF20, PHLPP1, PI16, PIAS1, PIEZO2, PIK3CD,
PIK3R2, PIP4K2A, PKN1, PKP4, PLAC8L1, PLAGL2, PLCXD2, PLEKHA1, PLEKHA2, PLEKHA5, PLEKHH2, PLEKHM3, PLN, PM20D2, PMS2, PNN, PODXL, POGK, POLR1E, POLR2B, PPARG, PPAT, PPBP, PPFIA2, PPIG,
PPM1L, PPP1CC, PPP1R3A, PPP2R3A, PPP2R5A, PPP2R5C, PPP4R2, PRDM4, PREX2, PRG2, PRIMPOL, PRKCQ, PROC, PRR11, PRRG3, PSAT1, PSD3, PSEN1, PSIP1, PSMB5, PTGER3, PTPN4, PTPRK, PWWP2B, PYHIN1,
QKI, RAB10, RAB12, RAB33A, RAB39A, RAB40A, RAB40AL, RAB40B, RABAC1, RABGAP1, RAD51B, RAD9B, RADIL, RALGAPA2, RANBP2, RANBP3L, RAPGEF3, RAPGEF5, RARS2, RASA3, RASGRF2, RASL10B, RASSF6, RBM15B, RBM41,
RBMX2, RBPJ, RBPMS, RCE1, RCOR1, RDH11, REST, RETREG1, RGCC, RGS22, RHOBTB1, RIBC2, RIF1, RILPL1, RIPOR2, RMDN1, RNF145, RNF17, RNF180, RNF24, RO60, ROBO4, ROCK1, RPL5, RPS20,
RPS23, RPS6KA5, RSBN1L, RSF1, RTF2, RUFY3, RUNX1T1, RYR2, S100A13, S100B, S100PBP, SACS, SANBR, SARM1, SCP2D1, SCRG1, SDHC, SEC62, SECISBP2L, SELENON, SEMA6A, SERPINB7, SERPINI2, SERTAD3, SESN1,
SESTD1, SETD3, SETD7, SFTPC, SGCD, SGK3, SGPP2, SH3BGRL2, SH3BP5, SH3GL3, SH3TC2, SHISA5, SHROOM1, SIX4, SLC12A8, SLC1A2, SLC22A23, SLC24A1, SLC25A27, SLC26A7, SLC27A2, SLC29A4, SLC30A4, SLC35D2, SLC39A10,
SLC44A1, SLC46A3, SLC5A7, SLC6A15, SLC6A16, SLC6A19, SLC6A2, SLCO1C1, SLFN11, SLFN13, SLFN5, SLIT2, SLITRK1, SLITRK4, SLK, SMAD9, SMARCD1, SMCO3, SMIM17, SMIM30, SNAPC3, SNRPA1, SNX32, SOCS3, SORBS2,
SOWAHA, SOX2, SPAG9, SPAM1, SPATA17, SPATA31D1, SPATA45, SPATS2, SPG21, SPINK2, SQLE, SRC, SRP9, ST3GAL4, ST8SIA3, STARD10, STARD7, STC1, STK11, STK35, STK38, STK39, STKLD1, STMN4, STRADB,
STRN, STXBP3, STXBP5, SUCLG2, SULT1C3, SULT1C4, SUSD2, SYCE3, SYDE1, SYNJ2, SYNPR, SYT15, SYT15B, SYT16, SYT9, TACC2, TAF13, TAFA2, TAGLN, TAPT1, TAS2R19, TAS2R20, TAS2R30, TAS2R31, TAS2R33,
TAS2R36, TAS2R43, TAS2R45, TAS2R46, TAS2R50, TBC1D2B, TBC1D30, TBC1D32, TCEANC2, TCF3, TCF4, TCFL5, TCP11L2, TDRD5, TEAD2, TEF, TENM3, TESK2, TF, TFAP2E, TFR2, TGDS, TGFA, THOC1, THPO,
THRSP, THSD7A, TIE1, TIGD5, TIMM29, TINAG, TINCR, TJP2, TLCD5, TLE3, TLN2, TM9SF3, TMCC3, TMEM119, TMEM132B, TMEM150C, TMEM171, TMEM181, TMEM204, TMEM230, TMEM232, TMEM268, TMEM39A, TMEM87A, TMF1,
TNIP2, TNPO1, TOMM34, TOR1AIP2, TP53TG5, TP63, TPD52L3, TPM2, TPM3, TPMT, TRAF5, TRAFD1, TRARG1, TRIM25, TRIM31, TRIM36, TRIM44, TRIM65, TRIP10, TRIQK, TRNP1, TROAP, TRPC3, TRPC6, TRPM7,
TSGA10, TSHR, TSPAN3, TSPAN8, TSPEAR, TSSK2, TTC17, TTC32, TTC6, TTLL5, TTLL7, TUBA1A, TUBA1B, TXNDC16, TXNRD1, TYSND1, UACA, UBB, UBE2E1, UBE2K, UBOX5, UBQLN4, UBR3, UBXN2A, URGCP,
USF3, USP2, USP24, USP49, UTS2, UTY, VAMP3, VASH1, VCPIP1, VHL, VPS13A, VSTM2L, VWA1, VWA3B, WDR19, WDR49, WDR6, WIF1, WIZ, WNK3, WWC2, XPO1, XPOT, XPR1, YES1,
YPEL1, YPEL3, YPEL5, YWHAE, ZBTB12, ZBTB18, ZBTB37, ZC3H12B, ZC3H14, ZC3H15, ZC3HAV1L, ZCCHC7, ZCRB1, ZCWPW2, ZDHHC14, ZDHHC20, ZDHHC22, ZDHHC8, ZKSCAN2, ZMAT2, ZNF146, ZNF2, ZNF276, ZNF319, ZNF362,
ZNF366, ZNF395, ZNF444, ZNF451, ZNF609, ZNF618, ZNF638, ZNF654, ZNF667, ZNF696, ZNF704, ZNF780A, ZNF780B, ZSWIM2

Set: PMC7884719-41598 2021 83348 MOESM3 ESM.xlsx-female port-ATM ATM
Study: PMC7884719
